Organism: Mus musculus (genes given as human orthologs)
Source: Harmonizome dataset MPO Gene-Phenotype Associations
Set type: phenotype
Association: gene-phenotype associations from phenotyping studies of knockout mice
Measurement: association by various assays depending on phenotype

Genes (10):
- CCDC39 (coiled-coil domain 39 molecular ruler complex subunit)
- DAW1 (dynein assembly factor with WD repeats 1)
- DNAAF3 (dynein axonemal assembly factor 3)
- DNAH11 (dynein axonemal heavy chain 11)
- DNAH5 (dynein axonemal heavy chain 5)
- DNAI1 (dynein axonemal intermediate chain 1)
- DRC1 (dynein regulatory complex subunit 1)
- IFT27 (intraflagellar transport 27)
- INVS (inversin)
- ODAD2 (outer dynein arm docking complex subunit 2)

Gene set: abdominal situs ambiguus
an abnormality in which the abdominal organs are positioned in such a way with respect to each other and the left-right axis as to be not clearly lateralised and thus have neither the usual, or normal (situs solitus), nor the mirror-imaged (situs inversus) arrangements (Mammalian Phenotype Ontology, MP_0011250)
Link: http://www.informatics.jax.org/searches/Phat.cgi?id=MP:0011250
